# JHUEM2

Organism: Homo sapiens
Source: Harmonizome dataset CCLE Cell Line Gene Mutation Profiles
Set type: cell line
Association: gene-cell line associations by mutation of gene in cell line
Measurement: gene mutation by hybrid capture sequencing

A immortal human uterus-derived cell line cell that has the characteristics: Japanese endometrioid adenocarcinoma. (Cell Line Ontology, CLO_0050874)

Genes (249):
SMAD7, RAC1, TFG, VEGFC, CYFIP1, PAXIP1, RICTOR, RECQL4, CYP17A1, CIT, RPS6KA4, TTN, FGR, NSD1, NOTCH4, RRM2, DAPK1, PEX5L, ATF2, MLLT6, FN1, RASGRF1, PIK3C2G, STK31, CNTRL,
CDK12, MAPK3, PXK, FRAT1, TMEM123, FGFR3, ELK1, DDR2, AURKC, NRBP1, LCK, PTPRC, PI4K2A, GLI1, TPM3, NSD3, SMURF2, PIK3C2A, BCL6, MCM3AP, EWSR1, NCAM1, ARID1A, CEP43, PI4K2B,
CHL1, EDN1, ZNF521, PIK3CA, MYLK, ALS2, EHBP1, ACVRL1, CSF1R, HIF1A, AR, TRIM42, NOTCH2, RAPGEF2, THBS3, SCD5, PIK3CD, SRPK1, DDX6, F12, EIF3A, MAP3K7, KALRN, DCLK3, CTTN,
NAV3, MSH6, GUCY1A2, MECOM, NPM1, PDIK1L, PTEN, CCR4, ATP10A, WNK2, STK38L, NPRL2, TLR3, NIPBL, CHD8, TEK, POMK, CSNK1G3, COQ8A, TLK1, FER, ERBB2, FGFR2, RPN1, BAG6,
RGL2, TEC, CACNB2, CDC42BPG, ADAM28, FLI1, EPS15, CDKL3, ITGA10, CSMD3, EPHA4, RPS6KL1, PLCG2, DMPK, CLTCL1, BRD2, RPS6KA5, IL21R, SMAD2, OMD, TTBK2, MAML3, BRCA1, TCF21, ACVR1C,
CASP4, MAPKAPK3, ABL1, PPM1E, PDGFRA, TBX18, ARHGAP29, GCNT2, NR1H2, DLL1, GRIN2A, PAX3, HSP90B1, CLP1, FUS, CD40, TTK, PLPP5, IKBKB, NTRK3, BRD3, SCRIB, JARID2, STK25, BLK,
TRIM67, RBPJ, PDK4, EPHA8, KSR2, GRAMD1B, TENM1, TRPS1, TRAF2, P4HB, HDLBP, ADGRG4, RBL1, ITPR2, DFFB, MAP3K5, PIP4K2A, NSD2, RIPK4, ZMYND10, MYT1, CDC25C, ROS1, PIK3R1, FIP1L1,
GLI2, REL, GSK3B, CDK13, ROR2, TP63, INHBA, FLCN, ERCC6, DFFA, JAG1, PGR, MTMR11, TGFBR2, MMP1, MGA, MED13L, CTBP1, GRIA3, MAPKBP1, HERC2, CCN3, ZNF608, PTK2B, SHH,
DOCK3, BLM, FOS, DNAH8, EEF1D, BCL11A, JAK3, AKAP9, HNF1A, HDAC6, ABI1, ILK, KDM5A, BRCA2, MLKL, SORL1, CCDC50, CAD, LMNA, STRADB, EPHA6, STARD3, MAP2K5, MSH3, MTCL1,
CDKN2A, PRKACA, HOXC13, EXT1, CLTC, ERCC5, IRAK2, MAP3K1, PKHD1, ADK, PMS1, GRK7, CASP6, KLK7, PRKDC, TLN1, CRYBG1, BTG1, DNMT3B, GUCY2C, CASP3, LHFPL6, CTNNB1, ADARB2
